Phenotype: increased brain choline acetyltransferase activity
Species: Mus musculus
Database: Mouse Genome Informatics, Mammalian Phenotype annotations of single-gene genotypes
Description: greater ability of the brain to catalyze the reaction: acetyl-CoA + choline = acetylcholine + CoA
Identifier: MP:0012593
Synonyms: increased brain acetyl-CoA:choline O-acetyltransferase activity; increased brain CHOACTase activity; increased brain choline acetylase activity
Parent terms: is a increased choline O-acetyltransferase activity; is a increased brain enzyme/coenzyme activity

Genes whose perturbation gives this phenotype (1):
- Cpeb2 (cytoplasmic polyadenylation element binding protein 2): Cpeb2<tm1.2Yshu>/Cpeb2<tm1.2Yshu> PMID:27810937
